# GO0000166 nucleotide binding

Organism: Mus musculus
Source: miEAA, miRWalk GO mature

microRNAs (104):
mmu-miR-340-5p, mmu-miR-33-5p, mmu-miR-181b-5p, mmu-miR-494-3p, mmu-miR-142a-3p, mmu-miR-709, mmu-miR-511-3p, mmu-miR-15a-5p, mmu-miR-362-5p, mmu-miR-190a-5p, mmu-miR-23b-3p, mmu-miR-200b-3p, mmu-miR-106b-5p, mmu-miR-20a-5p, mmu-miR-20b-5p, mmu-miR-411-3p, mmu-miR-324-3p, mmu-miR-155-5p, mmu-miR-146a-5p, mmu-miR-505-3p, mmu-miR-133b-3p, mmu-miR-195a-5p, mmu-miR-127-3p, mmu-miR-297a-5p, mmu-miR-206-3p,
mmu-miR-16-5p, mmu-miR-15b-5p, mmu-miR-191-5p, mmu-miR-429-3p, mmu-mir-505, mmu-miR-96-5p, mmu-miR-34a-5p, mmu-miR-28a-5p, mmu-miR-127-5p, mmu-miR-148b-3p, mmu-miR-541-5p, mmu-miR-743a-3p, mmu-miR-483-3p, mmu-mir-100, mmu-miR-17-5p, mmu-mir-137, mmu-miR-503-5p, mmu-miR-210-3p, mmu-miR-101a-3p, mmu-miR-103-3p, mmu-miR-106a-5p, mmu-mir-28a, mmu-miR-451a, mmu-miR-30a-5p, mmu-miR-1a-3p,
mmu-miR-122-5p, mmu-miR-204-5p, mmu-miR-24-3p, mmu-miR-31-5p, mmu-miR-125b-5p, mmu-miR-141-3p, mmu-miR-140-5p, mmu-miR-7b-5p, mmu-miR-181a-5p, mmu-miR-696, mmu-miR-26a-5p, mmu-miR-375-3p, mmu-miR-468-3p, mmu-miR-134-5p, mmu-miR-200c-3p, mmu-miR-136-5p, mmu-miR-219a-5p, mmu-miR-124-3p, mmu-let-7b-5p, mmu-miR-9-5p, mmu-miR-133a-5p, mmu-miR-449a-5p, mmu-miR-425-5p, mmu-miR-23a-3p, mmu-miR-93-5p,
mmu-miR-30d-5p, mmu-miR-501-3p, mmu-miR-148a-3p, mmu-miR-322-5p, mmu-miR-205-5p, mmu-miR-22-3p, mmu-miR-19b-3p, mmu-miR-221-3p, mmu-miR-370-3p, mmu-miR-183-5p, mmu-miR-29b-3p, mmu-miR-143-3p, mmu-miR-92a-3p, mmu-miR-149-5p, mmu-miR-665-3p, mmu-miR-34b-5p, mmu-mir-451a, mmu-miR-455-3p, mmu-miR-200a-3p, mmu-miR-199b-3p, mmu-miR-301b-3p, mmu-miR-133a-3p, mmu-miR-470-5p, mmu-miR-222-3p, mmu-miR-758-3p,
mmu-miR-152-3p, mmu-miR-145a-5p, mmu-miR-223-3p, mmu-miR-30e-5p
